GO term: Swr1 complex
Species: Aspergillus nidulans FGSC A4
Database: Gene Ontology annotations
Description: A multisubunit protein complex that is involved in chromatin remodeling. It is required for the incorporation of the histone variant H2AZ into chromatin. In S. cerevisiae, the complex contains Swr1p, a Swi2/Snf2-related ATPase, and 12 additional subunits.
Identifier: GO:0000812
Synonyms: SWR-C
Parent terms: is a histone deacetylase complex; is a INO80-type complex; part of nuclear chromosome
Aspect: cellular component
Evidence codes: IBA biological aspect of ancestor; IEA electronic annotation

Genes annotated directly (1):
- acnA: part of, IEA

Genes annotated directly: part of, IBA (4):
- ANIA_02095 (putative HIT finger domain protein)
- swc4
- swr1 (protein swr1)
- ANIA_07475 (putative signal transducer)

Genes annotated directly: part of, IBA; IEA (5):
- ANIA_03834 (uncharacterized protein)
- arp6 (actin-related protein arp6)
- rvb1 (RuvB family ATP-dependent DNA helicase pontin)
- rvb2 (RuvB family ATP-dependent DNA helicase reptin)
- yaf9 (YEATS domain-containing protein YAF9)
